Organism: Homo sapiens
Source: MSigDB 2026.2.Hs, Human Phenotype Ontology

Members (38):
- CHD7 (chromodomain helicase DNA binding protein 7)
- SIX6 (SIX homeobox 6)
- MYCN (MYCN proto-oncogene, bHLH transcription factor)
- FOXF1 (forkhead box F1)
- DYNC2I2 (dynein 2 intermediate chain 2)
- CACHD1 (cache domain containing 1)
- RMRP (RNA component of mitochondrial RNA processing endoribonuclease)
- ITGB4 (integrin subunit beta 4)
- SMARCD1 (SWI/SNF related BAF chromatin remodeling complex subunit D1)
- FANCD2 (FA complementation group D2)
- EFTUD2 (elongation factor Tu GTP binding domain containing 2)
- PROKR2 (prokineticin receptor 2)
- HESX1 (HESX homeobox 1)
- AR (androgen receptor)
- SOX2 (SRY-box transcription factor 2)
- WDR35 (WD repeat domain 35)
- POLA1 (DNA polymerase alpha 1, catalytic subunit)
- FGFR2 (fibroblast growth factor receptor 2)
- DYNC2H1 (dynein cytoplasmic 2 heavy chain 1)
- IFT80 (intraflagellar transport 80)
- MARK2 (microtubule affinity regulating kinase 2)
- ERCC4 (ERCC excision repair 4, endonuclease catalytic subunit)
- WBP11 (WW domain binding protein 11)
- FAAP100 (FA core complex associated protein 100)
- DYNC2I1 (dynein 2 intermediate chain 1)
- PAICS (phosphoribosylaminoimidazole carboxylase and phosphoribosylaminoimidazolesuccinocarboxamide synthase)
- MAMLD1 (mastermind like domain containing 1)
- FANCB (FA complementation group B)
- PLEC (plectin)
- OTX2 (orthodenticle homeobox 2)
- ARNT2 (aryl hydrocarbon receptor nuclear translocator 2)
- ITGA6 (integrin subunit alpha 6)
- FANCL (FA complementation group L)
- PAH (phenylalanine hydroxylase)
- SOX3 (SRY-box transcription factor 3)
- ZIC3 (Zic family zinc finger 3)
- FGFR1 (fibroblast growth factor receptor 1)
- YY1 (YY1 transcription factor)

Gene set: HP_ESOPHAGEAL_ATRESIA
Esophageal atresia. A developmental defect resulting in complete obliteration of the lumen of the esophagus such that the esophagus ends in a blind pouch rather than connecting to the stomach. [https://orcid.org/0000-0002-0736-9199]
Exact source: HP:0002032
